Organism: Homo sapiens
Source: DGIdb

Targets (5):
- CASP6 (caspase 6): DTC
- TDP2 (tyrosyl-DNA phosphodiesterase 2): DTC
- POLI (DNA polymerase iota): DTC
- RAD52 (RAD52 DNA repair protein): DTC
- FEN1 (flap structure-specific endonuclease 1): DTC

Compound: (-)-DICENTRINE
